Gene set: alcohol abuse
Species: Homo sapiens
Database: Harmonizome dataset GWASdb SNP-Disease Associations
Description: A substance abuse that involves the recurring use of alcoholic beverages despite negative consequences. (Human Disease Ontology, DOID_1574)
Link: http://jjwanglab.org/gwasdb/gwasdb2/gwasdb2/go_trait/DOID:1574
Set type: disease
Association: gene-disease associations by manual GWAS curation
Measurement: genetic association by data aggregation from genome-wide association and other genetic association studies

Genes (178):
HECTD4, ALDH2, CCDC63, SGCD, GGT1, TF, BRAP, HFE, HNF1A, SRPRB, MYL2, RAB6B, MYLK, OAS3, CUX2, ZNF827, C12orf43, EXOC3L4, FLT1, OASL, ADD1, CCDC14, JPH1, LPP, PARP2,
CCDC91, NFAT5, PGM1, TOPBP1, RORA, ADH1B, AUTS2, KCNB2, LMO1, IYD, HNF4A, PTP4A2, TRPM8, LOC283299, CORO2A, NAA35, RPH3A, LINC00578, PLCL1, TLR1, TRPM1, LOC100505718, ESRRG, BDKRB2, RAPGEF1,
ABHD17C, SLC26A4, EXOC5, ASTN2, IFT38, UTP11, CYP4F3, GPR12, ZNF503-AS1, RBFOX1, SH3GL3, C14orf132, MYO16, PHACTR3, SUPT3H, MIR100HG, MOB3B, PLXNA4, TSHB, RNF34, CDH13, TMEM156, RPAP2, VAT1, GLMN,
OR10A6, CNTN4, OSBPL6, ZNF224, TSHZ2, LARGE1, DDC, SNX16, C1orf146, EVI5, ZNF623, ZC3H7A, ANO3, FASTKD1, APBA2, DTX1, CYP4F8, GTF2IRD1, KANK1, UST, SLC8A1, RIMBP2, CEMIP, PEX5L, CBLL1,
LOC100422737, PARD3B, CSMD1, GRB10, GDA, LHFPL6, MGAM, GALNT2, CASC15, CARD8, SCLY, UBE2F-SCLY, CACHD1, ZNF284, ZNF225, DIPK1A, COX7B2, TSPAN2, SIK3, IGF1, OXR1, SMAD7, RPL5, GABRG3, MASTL,
ZNF609, ST3GAL3, LOC100379224, SYK, PTPRK, SYCP1, NTRK2, ESPNL, TRRAP, CNOT6L, DOCK6, UBE2F, GABBR2, MAGI2, PHACTR2, OSBPL3, FHIT, SMURF1, TNFAIP1, SLC22A12, EMC2, VAT1L, PLA2G4D, ATXN2, MYO1H,
OAS2, ZNF221, CDH4, CACNB2, ANXA2, MCC, ZDHHC6, FAM107B, UBE2D3, MSH6, MLXIPL, HNF1B, LHX6, MED15, ZNF214, LINC00189, TRAF4, LARS2, SLC25A19, IFT54, TRPV4, SEPTIN9, CHST9, ZHX2, ADAMTS2,
NOD2, FCHO1, SDHAF3
